Moloney syndrome
Homo sapiens, Enrichr library Rare Diseases AutoRIF ARCHS4 Predictions

Set type: genes associated with a disease
Resource: https://amp.pharm.mssm.edu/geneshot/

Genes (200):
ABCC1, ABCD1, ACIN1, AKAP8L, AKT1, AKT1S1, AMDHD2, AMPD3, ANAPC2, ANXA11, AP1B1, AP5B1, AP5Z1, APH1A, ARAP1, ARHGEF11, ARHGEF2, ATG2A, ATXN2L, ATXN7L3, B4GALT5, BAG6, BCL3, CARM1, CCAR2,
CCDC71, CEBPB, CERS2, CHERP, CHMP4B, CHPF2, CHST11, CIC, CIZ1, CLASRP, CLCN7, CLPTM1, CMTR1, CNOT3, CREG1, CSNK1G2, CTSZ, DCAF15, DENND4B, DHX34, DHX38, DNM2, DOT1L, DPP7, EHBP1L1,
EHD1, EIF4G1, ELF4, ELL, EML3, ERF, FBRS, FBXL19, FLII, FURIN, GAA, GAK, GANAB, GATAD2A, GNAI2, GNB2, GRAMD1A, GRINA, GRN, GTPBP2, HELZ2, HIRA, HNRNPL, HNRNPUL1, ICAM1,
INPPL1, INTS1, ISY1-RAB43, KDM5C, KHNYN, KHSRP, KLF16, LAMP1, LDB1, LILRB2, LONP1, MAFG, MAN2B1, MAN2C1, MAPKAPK2, MED15, MED25, MGAT1, MINK1, MOB3C, MOGS, MYO9B, NAGLU, NCOR2, NDOR1,
NEURL4, NFKB2, NINJ1, NOP9, NPLOC4, NUCB1, OGFR, PACSIN2, PBX2, PCNX3, PFKFB3, PHRF1, PICALM, PIEZO1, PIM3, PLEKHM2, PNPLA6, POM121, PPIF, PPP1R12C, PPP1R9B, PPP6R1, PRKCSH, PRRC2A, PSAP,
PTBP1, PTPN1, PTPN23, RAB35, RAB5C, RAPGEF1, RAVER1, RELB, REXO1, RNF19B, RNF40, RPTOR, RUSF1, SART1, SBF1, SBNO2, SCAF1, SDF4, SEC16A, SELENOO, SENP3, SEPTIN9, SF3A2, SH3BP5L, SIRPA,
SKIC2, SLC38A10, SLC43A3, SLC4A2, SLC66A2, SMG5, SNRNP70, SPHK1, SRCAP, STAT5A, STK40, STRN4, STXBP2, SUPT6H, SYMPK, SZRD1, TAOK2, TBC1D2B, TFE3, TGFB1, TICAM1, TLN1, TMEM127, TMEM259, TMEM63B,
TNFAIP2, TNFRSF1B, TNIP1, TOM1, TRAPPC10, TRIM25, TYK2, U2AF2, UBR4, UNC93B1, UPF1, USF2, USP19, VASP, WDR81, WDTC1, XAB2, ZC3H12A, ZDHHC5, ZNF316, ZNF592, ZNF710, ZNF777, ZNF865, ZSWIM8
